tRNA 3'-terminal CCA addition (GO:0001680)
Homo sapiens, miEAA, GO Annotations indirect mature

microRNAs (8):
- hsa-let-7b-5p
- hsa-miR-148b-5p
- hsa-miR-203a-3p
- hsa-miR-3168
- hsa-miR-4635
- hsa-miR-526b-5p
- hsa-miR-5584-3p
- hsa-miR-6874-3p
